Organism: Arabidopsis thaliana
Source: Gene Ontology annotations
Aspect: molecular function
Evidence codes: EXP inferred from experiment; IEA electronic annotation; TAS traceable author statement

Genes annotated directly (1):
- FUT11 (fucosyltransferase 11): enables, EXP PMID:11420147; EXP PMID:11696361; TAS PMID:11698403; EXP PMID:21515584; 1 more

GO term: glycoprotein 3-alpha-L-fucosyltransferase activity
Catalysis of the reaction: N(4)-{N-acetyl-beta-D-glucosaminyl-(1->2)-alpha-D-mannosyl-(1->3)-[N-acetyl-beta-D-glucosaminyl-(1->2)-alpha-D-mannosyl-(1->6)]-beta-D-mannosyl-(1->4)-N-acetyl-beta-D-glucosaminyl-(1->4)-N-acetyl-beta-D-glucosaminyl}-L-asparagine + GDP-L-fucose = N(4)-{N-acetyl-beta-D-glucosaminyl-(1->2)-alpha-D-mannosyl-(1->3)-[N-acetyl-beta-D-glucosaminyl-(1->2)-alpha-D-mannosyl-(1->6)]-beta-D-mannosyl-(1->4)-N-acetyl-beta-D-glucosaminyl-(1->4)-[alpha-L-fucosyl-(1->3)]-N-acetyl-beta-D-glucosaminyl}-L-asparagine + GDP + H+.
Identifier: GO:0018392
Synonyms: GDP-L-fucose:asparagine-linked N-acetylglucosamine alpha(1,3)-fucosyltransferase activity
Parent terms: is a alpha-(1->3)-fucosyltransferase activity; is a catalytic activity, acting on a glycoprotein
